PMC7226942-12864 2019 5535 MOESM5 ESM.xlsx-Clique Index-ETS1 ETS1
Homo sapiens, Enrichr library Rummagene transcription factors

Study: PMC7226942
Set type: gene sets mined from supplementary tables of open-access papers
Resource: https://rummagene.com/

Genes (18):
- CEBPB (CCAAT enhancer binding protein beta)
- EBF1 (EBF transcription factor 1)
- EGR1 (early growth response 1)
- ETS1 (ETS proto-oncogene 1, transcription factor)
- HNF4A (hepatocyte nuclear factor 4 alpha)
- HSF1 (heat shock transcription factor 1)
- IRF1 (interferon regulatory factor 1)
- NFATC1 (nuclear factor of activated T cells 1)
- NFKB1 (nuclear factor kappa B subunit 1)
- NR3C1 (nuclear receptor subfamily 3 group C member 1)
- NRF1 (nuclear respiratory factor 1)
- PPARG (peroxisome proliferator activated receptor gamma)
- PRDM1 (PR/SET domain 1)
- REST (RE1 silencing transcription factor)
- SOX2 (SRY-box transcription factor 2)
- SP1 (Sp1 transcription factor)
- VDR (vitamin D receptor)
- YY1 (YY1 transcription factor)
